Organism: Homo sapiens
Source: Human Phenotype Ontology gene annotations

Genes with this phenotype in their diseases (31):
- GBA1 (glucosylceramidase beta 1): Gaucher disease type 3 (ORPHA:77261, frequent); Gaucher disease type 1 (ORPHA:77259, occasional)
- TERT (telomerase reverse transcriptase): interstitial lung disease 2 (OMIM:178500)
- HLA-DRB1 (major histocompatibility complex, class II, DR beta 1): sarcoidosis (OMIM:181000)
- COL1A1 (collagen type I alpha 1 chain): Caffey disease (ORPHA:1310, occasional)
- STAT5B (signal transducer and activator of transcription 5B): Laron syndrome with immunodeficiency (ORPHA:220465, occasional)
- IL7R (interleukin 7 receptor): T-B+NK+ severe combined immunodeficiency due to IL-7Ralpha deficiency (ORPHA:169154, occasional)
- DRG1 (developmentally regulated GTP binding protein 1): Tan-Almurshedi syndrome (OMIM:620641, 1/2)
- CD3E (CD3 epsilon subunit of T-cell receptor complex): T-B+NK+ severe combined immunodeficiency due to CD3delta/CD3epsilon/CD3zeta deficiency (ORPHA:169160, occasional)
- MUC5B (mucin 5B, oligomeric mucus/gel-forming): interstitial lung disease 2 (OMIM:178500)
- PSTPIP1 (proline-serine-threonine phosphatase interacting protein 1): PAPA syndrome (ORPHA:69126, frequent)
- SETX (senataxin): spinocerebellar ataxia, autosomal recessive, with axonal neuropathy 2 (OMIM:606002)
- IKZF2 (IKAROS family zinc finger 2): immunodysregulation with variable immunodeficiency and autoimmunity (OMIM:621233, 1/1)
- NRAS (NRAS proto-oncogene, GTPase): autoimmune lymphoproliferative syndrome type 4 (OMIM:614470)
- CD247 (CD247 molecule): T-B+NK+ severe combined immunodeficiency due to CD3delta/CD3epsilon/CD3zeta deficiency (ORPHA:169160, occasional)
- FASLG (Fas ligand): Autoimmune lymphoproliferative syndrome (ORPHA:3261, frequent)
- IFIH1 (interferon induced with helicase C domain 1): Aicardi-Goutieres syndrome 7 (OMIM:615846, occasional)
- FAS (Fas cell surface death receptor): Autoimmune lymphoproliferative syndrome (ORPHA:3261, frequent)
- VPS45 (vacuolar protein sorting 45 homolog): congenital neutropenia-myelofibrosis-nephromegaly syndrome (OMIM:615285, 7/7)
- SCARB2 (scavenger receptor class B member 2): Gaucher disease type 1 (ORPHA:77259, occasional)
- ELANE (elastase, neutrophil expressed): severe congenital neutropenia 1 (OMIM:202700)
- TERC (telomerase RNA component): interstitial lung disease 2 (OMIM:178500)
- PRKCD (protein kinase C delta): autoimmune lymphoproliferative syndrome, type III caused by mutation in PRKCD (OMIM:615559, 1/1)
- ALB (albumin): Congenital analbuminemia (ORPHA:86816, frequent)
- PSMB4 (proteasome 20S subunit beta 4): proteasome-associated autoinflammatory syndrome 3 (OMIM:617591)
- PEPD (peptidase D): prolidase deficiency (OMIM:170100, 13/14)
- SFTPA2 (surfactant protein A2): interstitial lung disease 2 (OMIM:178500)
- CD3D (CD3 delta subunit of T-cell receptor complex): T-B+NK+ severe combined immunodeficiency due to CD3delta/CD3epsilon/CD3zeta deficiency (ORPHA:169160, occasional)
- SFTPC (surfactant protein C): interstitial lung disease 2 (OMIM:178500)
- SLC7A7 (solute carrier family 7 member 7): Lysinuric protein intolerance (ORPHA:470, very rare)
- CASP10 (caspase 10): Autoimmune lymphoproliferative syndrome (ORPHA:3261, frequent)
- PSMB8 (proteasome 20S subunit beta 8): proteasome-associated autoinflammatory syndrome 1 (OMIM:256040, 6/12)

Further genes annotated to more specific terms (91):
MYD88, ARPC5, CARD9, CARD10, IL12RB1, GPR35, IL6R, TNFSF15, CARD11, IL6ST, TRAF3, PIK3R1, IRF5, GPC3, IFNGR1, SLC19A1, RAG1, GPC4, TPP2, TYK2, COPZ1, AICDA, SH2D1A, MMEL1, STING1,
DOCK11, PGM3, FOXP3, VPS33A, STIM1, CD40LG, RAG2, NFKBIA, KRT74, DOCK8, SEC61A1, EGFR, SPIB, CDSN, IRF1, DSG1, TGFB1, DCLRE1C, DMRT2, IL2RG, CCND1, XIAP, UNG, OTULIN, PDCD1,
FLT3LG, LIG4, IKBKG, IL2RB, IRAK4, STAT6, STAT3, EXTL3, ZNF341, MST1, CD40, KRT9, PIK3CD, NSMCE3, TCF4, SPPL2A, MAN2B2, NHEJ1, GTF2H5, ADAM17, POU2AF1, DNMT3B, ITGAV, MVK, WAS,
POLD3, NLRP1, ITPR3, SPINK5, IL12A, KLHDC8B, TNPO3, COL7A1, NCKAP1L, IL21, IL2RA, SEMA4D, ADA, RASGRP1, POMP, IPO8

Phenotype: Increased circulating immunoglobulin concentration
An increased level of gamma globulin (immunoglobulin) in the blood.
Identifier: HP:0010702
Synonyms: Elevated immunoglobulin levels; Hypergammaglobulinaemia; Hypergammaglobulinemia; Increased antibody level in blood; Increased circulating antibody concentration; Increased circulating antibody level
Parent terms: is a Abnormal circulating immunoglobulin concentration
Child terms with annotated genes: Increased circulating IgE concentration (52); Increased circulating IgG concentration (32); Increased circulating IgA concentration (37); Increased circulating IgM concentration (41); Paraproteinemia (3); Increased circulating IgD concentration (1)
